# HEPH

Organism: Homo sapiens
Source: Harmonizome dataset Pathway Commons Protein-Protein Interactions
Set type: interacting protein
Association: protein-protein associations from low-throughput or high-throughput protein-protein interaction data
Measurement: association by data aggregation

hephaestin. This gene encodes a member of the multicopper oxidase protein family. The encoded protein is involved in the transport of dietary iron from epithelial cells of the intestinal lumen into the circulatory system, and may be involved in copper transport and homeostasis. In mouse, defects in this gene can lead to severe microcytic anemia. Alternative splicing results in multiple transcript variants. [provided by RefSeq, Aug 2013] (NCBI Entrez Gene Database, 9843)

Genes (2):
FBXO6 TF

Link: http://www.ncbi.nlm.nih.gov/gene/9843
